Organism: Mus musculus
Source: DoRothEA, low-confidence levels D and E
Confidence scale: A (highest, curated) to E (lowest, predicted from motifs or co-expression)

Confidence E, positive mode of regulation (650):
5730455P16Rik Aak1 Abcb4 Abcg3 Abhd18 Abi2 Abraxas1 Acta2 Acvr2a Adgrf5 Adgrg4 Adgrv1 Agbl5 Agtr2 Ahcyl1 Akap11 Akt3 Aktip Alms1 Ammecr1 Amph Ankar Ankmy2 Ankrd6 Aox1
Ap2s1 Apbb2 Aph1b Aph1c Aplp1 Apobr Arglu1 Arhgap15 Arhgef25 Arhgef39 Arhgef4 Arl6ip5 Armc2 Armc3 Armcx1 Arpp21 Asph Atad1 Atf2 Atg9b Atm Atp5mg Atxn3 AW554918 Axdnd1
Baz2a Bbs7 BC053393 Bclaf3 Bco2 Bdp1 Bicral Bltp1 Bmp15 Bmpr1b Bmx Bptf Brca1 Brd10 C2cd5 C8b Cacna1a Capg Capns2 Caprin2 Capza2 Carf Casd1 Casp8 Cbl
Cby2 Ccdc14 Ccdc171 Ccdc178 Ccdc191 Ccdc30 Ccm2 Ccnd3 Cd300e Cd37 Cd44 Cdan1 Cdh17 Cdhr1 Cds2 Ceacam15 Ceacam19 Ceacam9 Cenpi Cep120 Cep290 Cep41 Cep68 Cfap36 Cgrrf1
Cherp Chic1 Chmp7 Chn2 Clasp2 Cntn4 Cntrl Col4a5 Cox4i2 Cpap Cpeb1 Cpeb2 Cplane1 Cpt1b Crbn Crk Crybb1 Cryz Cryzl1 Cst6 Ctcf Ctps2 Cyp20a1 Cyth3 D630003M21Rik
Dcp2 Dcun1d4 Ddhd2 Defb29 Dennd6a Dgke Dhrs9 Dip2c Disp1 Dmtf1 Dmtf1l Dnah6 Dnajc13 Dnajc21 Dnm2 Dnm3 Dnmt1 Donson Dpp8 Dst Dtx3 Dync2h1 Dync2li1 Ears2 Edrf1
Efcab14 Efcab3 Efhc1 Ehbp1 Eif5a Elac2 Entrep3 Eogt Epg5 Epyc Ercc2 Erg28 Esd Esrra Exoc1 Ezh1 Fam149a Fam161a Fam3b Fam76b Fam89b Fbxl2 Fbxo11 Fbxo25 Fbxo38
Fcer2a Fcrlb Fer Fezf1 Flacc1 Flt1 Flvcr2 Fmr1 Fnbp4 Fndc8 Ftsj1 Gabbr1 Gabrb3 Gabrr1 Gapt Garnl3 Gatad1 Gcnt1 Gna12 Gne Gnpnat1 Gopc Gpatch1 Gpm6a Grb7
Grip2 Gripap1 Gsn Gtf2ird2 Gypa H2-Ob H2-Q5 H2-T13 Haus3 Havcr1 Hectd2 Hes1 Hmgcs1 Hnrnpl Hps1 Hsd17b4 Htr2b Ids Iffo1 Ift25 Ift81 Igsf1 Il1r1 Il22ra1 Il6ra
Inpp5a Insc Intu Iqcf6 Iqck Iqsec1 Irag1 Itsn1 Jade2 Jhy Kansl1l Kat6b Katnal1 Kazn Kcnd1 Kcnip4 Kcnk3 Kcnk6 Kctd7 Kdm3a Kdm6a Kidins220 Kif3a Kifc3 Kiz
Klc2 Klf12 Klhdc1 Klhl10 Klhl23 Klhl42 Kmt2a Kmt5b Kpna1 Kpnb1 Krtap16-1 Ksr1 Kxd1 L1td1 L3mbtl1 Lama4 Lamb2 Lemd2 Lhfpl4 Lims2 Lmo1 Lonrf2 Lrch3 Lrg1 Lrrc37a
Lrrc49 Lrrc4c Lrrc59 Lrrc8e Ltbr Ltf Luzp1 Lyg2 Lypd5 Lzts1 Magi1 Maob Map3k19 Map3k7 Map4k4 Map7d3 Mapkap1 Marchf8 Marf1 Mat1a Mboat4 Mccc1 Mdga2 Mef2a Mep1b
Mfap3 Mgam2-ps Micu3 Miga1 Mindy3 Mlh3 Mllt10 Mnmip1 Morf4l2 Mpdz Mphosph8 Mpig6b Mppe1 Mtif2 Mturn Muc16 Myef2 Myh9 Myl4 Myo9a Myo9b Myoz2 Naalad2 Nav3 Nbr1
Ncam1 Ncbp3 Ncoa5 Ndufb2 Nedd1 Nek7 Nemf Nemp1 Nf1 Nfat5 Nim1k Ninj2 Nlgn1 Npepl1 Nphp1 Nr2f2 Nr4a1 Nr5a2 Nrbp2 Nrsn2 Nt5c3b Nubpl Nucb2 Nup210l Ogfrl1
Or10g3 Or10g3b Or13ae2 Or2a20 Or2a51 Or2a57 Or51q1 Or51q1c Or51t4 Or56a4 Or56a5 Or5m10 Or5m10b Orc4 Osbpl9 Osgepl1 P2ry10 P2ry12 P4hb Pard3b Pbrm1 Pcdh19 Pcmtd1 Pcnx2 Pcnx4
Pcolce Pcyox1l Pde4c Peli3 Pik3ip1 Pik3r1 Pik3r4 Pip4k2b Pip5k1a Pithd1 Piwil1 Piwil4 Pkd2 Plaur Plekha5 Plekhh2 Plin5 Plp1 Pml Pms1 Pnliprp2 Pogz Poli Poll Pon2
Pou6f1 Ppip5k2 Ppm1f Ppp1r12a Ppp1r21 Ppp2r3a Ppp3cb Prkab2 Prkar1b Prkcg Prl Prss33 Psip1 Ptbp2 Ptgr3 Pth2 Ptpn21 Ptpre Pvr Rab28 Rab2b Rabgap1l Rabgef1 Rad51d Rad54l2
Ralb Ralgapa1 Rarres2 Rasa1 Rbm26 Rbmxl2 Rerg Rex2 Rgs22 Rhebl1 Rhobtb1 Rimbp2 Rimklb Rnf38 Rnpc3 Rpgrip1 Rpp30 Rps6ka1 Rps6kb2 Rps9 Rragb Rrn3 Rrp12 Rsf1 Rsph6a
Rttn Rufy2 Rufy3 Ruvbl1 Ryk S100a11 S1pr4 Sack1c Sanbr Sar1b Saxo6 Scnn1a Sema3b Senp6 Senp7 Senp8 Serpina1a Serpina1b Serpina1c Serpina1d Serpina1e Sh3bgrl Sis Slc22a6 Slc25a15
Slc25a20 Slc25a27 Slc25a44 Slc25a5 Slc26a7 Slc35a1 Slc8a3 Slit1 Smad1 Smad4 Smarcc2 Smim11 Smox Smpd4 Smtn Smurf2 Sntg1 Snx10 Snx14 Sorbs1 Sostdc1 Spata25 Spata6 Specc1 Spef1
Spin1 Spin4 Spire2 Spmip3 Spo11 Sppl2b Sqle Srek1ip1 Srrm1 Ssr2 Stat5a Stx2 Stx7 Sun1 Supt6 Swt1 Syngap1 Sytl1 Sytl3 Tbc1d2 Tctn2 Tead1 Tenm2 Tenm3 Terf1
Tespa1 Tex11 Tex19.1 Tex19.2 Tfdp2 Tgfbi Tgif2 Ticrr Timd2 Timm17a Tk1 Tlr3 Tmem150b Tmem263 Tmem67 Tmem81 Tmem8b Tnfsf12 Tnfsfm13 Tnpo1 Tnxb Top3a Tpst2 Trappc6a Trim16
Trim33 Triobp Trir Trpc1 Trpm2 Tsc1 Tspan9 Ttbk2 Ttll3 Ttll7 Uaca Uba3 Ubac2 Ubap1l Ube2e3 Ube2f Ucp3 Ugp2 Ulk2 Unc80 Ushbp1 Utp20 Vdac1 Vezt Washc5
Wdpcp Wdr48 Wdr82 Wfdc1 Wscd1 Wtip Xbp1 Zbtb20 Zbtb4 Zc2hc1a Zc3h12b Zc3h6 Zcchc12 Zcchc14 Zcchc18 Zcchc8 Zcwpw1 Zdhhc17 Zfp11 Zfp14 Zfp169 Zfp182 Zfp2 Zfp239 Zfp251
Zfp280d Zfp354c Zfp382 Zfp414 Zfp438 Zfp534 Zfp560 Zfp583 Zfp637 Zfp667 Zfp704 Zfp74 Zfp760 Zfp763 Zfp78 Zfp82 Zfp820 Zfp821 Zfp9 Zfp90 Zfp942 Zfp943 Zfp944 Zfp945 Zfp946
Zfp947 Zfp978 Zfp979 Zfp980 Zfp981 Zfp984 Zfp985 Zfp986 Zfp987 Zfp988 Zfp989 Zfp990 Zfp991 Zfp992 Zfp993 Zfp994 Zfp995 Zfy1 Zfy2 Zmat1 Zmynd11 Zmynd19 Zmynd8 Zscan26 Zswim1

Transcription factor: Zfp28 (zinc finger protein 28)
